Organism: Homo sapiens
Source: Probes & Drugs

Targets (23):
- FAAH (fatty acid amide hydrolase): biochemical pActivity 5.43
- KCNK2 (potassium two pore domain channel subfamily K member 2): cellular pActivity 6.0
- TRPV2 (transient receptor potential cation channel subfamily V member 2): cellular pActivity 5.54
- CACNA1I (calcium voltage-gated channel subunit alpha1 I): antagonist; biochemical pActivity 6.0
- CNR1 (cannabinoid receptor 1): partial agonist; biochemical pActivity 6.65; cellular pActivity 7.14
- FTL (ferritin light chain): biochemical pActivity 4.55
- CACNA1H (calcium voltage-gated channel subunit alpha1 H): antagonist; biochemical pActivity 6.5
- GPR55 (G protein-coupled receptor 55): agonist; biochemical pActivity 7.74
- KCNK3 (potassium two pore domain channel subfamily K member 3): blocker, inhibitor; biochemical pActivity 5.88; cellular pActivity 5.52
- KCNK9 (potassium two pore domain channel subfamily K member 9): inhibitor
- BLM (BLM RecQ like helicase): biochemical pActivity 4.45
- CNR2 (cannabinoid receptor 2): partial agonist; biochemical pActivity 6.05; cellular pActivity 6.78
- CACNA1G (calcium voltage-gated channel subunit alpha1 G): antagonist; biochemical pActivity 5.4
- GLRA1 (glycine receptor alpha 1): potentiator
- MEN1 (menin 1): biochemical pActivity 4.55
- ALDH1A1 (aldehyde dehydrogenase 1 family member A1): biochemical pActivity 5.0
- TRPV1 (transient receptor potential cation channel subfamily V member 1): activator, agonist; biochemical pActivity 5.45; cellular pActivity 6.31
- GPR18 (G protein-coupled receptor 18): agonist; biochemical pActivity 5.42
- KMT2A (lysine methyltransferase 2A): biochemical pActivity 4.55
- KCNA2 (potassium voltage-gated channel subfamily A member 2): blocker; biochemical pActivity 5.6
- TRPM8 (transient receptor potential cation channel subfamily M member 8): blocker
- FABP5 (fatty acid binding protein 5): biochemical pActivity 7.0
- FFP: biochemical pActivity 4.35

Compound: ANANDAMIDE
